Organism: Rattus norvegicus
Source: Rat Genome Database disease ontology annotations
Evidence codes: ISO sequence orthology

Genes annotated directly (1):
- Cd19 (CD19 molecule): ISO from OMIM; ISO from ClinVar PMID:24033266

Disease: common variable immunodeficiency 3
A common variable immunodeficiency that has material basis in homozygous or compound heterozygous mutation in the CD19 gene on chromosome 16p11.2.
Identifier: DOID:0081146
Synonyms: ANTIBODY DEFICIENCY DUE TO CD19 DEFECT; CD19-RELATED CONDITION; CVID3
Parent terms: is a autosomal recessive disease; is a common variable immunodeficiency
